# extracellular vesicle biogenesis

Organism: Rattus norvegicus
Source: Gene Ontology annotations
Aspect: biological process
Evidence codes: IEA electronic annotation; ISO sequence orthology; ISS sequence or structural similarity

The assembly and secretion a set of components to form an extracellular vesicule, a membrane-bounded vesicle that is released into the extracellular region. Extracellular vesicles include exosomes, microvesicles and apoptotic bodies, based on the mechanism by which they are released from cells and differentiated based on their size and content.

Genes annotated directly (2):
- Arrdc4 (arrestin domain containing 4): involved in, ISS; ISO
- Arrdc1 (arrestin domain containing 1): involved in, ISS; IEA; ISO

Further genes annotated to more specific terms (8):
Atp13a2, Cops5, Rab11a, Steap3, Pdcd6ip, Rab27a, Tsg101, Cd34

Identifier: GO:0140112
Synonyms: extracellular vesicle assembly
Parent terms: is a cellular component biogenesis
Child terms with annotated genes: extracellular exosome biogenesis (8)
